# adult antennal lobe projection neuron

Organism: Drosophila melanogaster
Source: Alliance of Genome Resources curated wild-type expression

Interneuron whose dendrite innervates the antennal lobe and whose axon innervates some higher brain center - generally the mushroom body calyx and/or the lateral horn.

Genes expressed here (11):
- drl (derailed): (pharate adult stage P8, immunohistochemistry) PMID:17934456; (pupal stage P6, immunohistochemistry) PMID:17934456; 2 more
- Toll-6 (Toll-6): (adult stage, in situ reporter) PMID:25741726
- acj6 (abnormal chemosensory jump 6): (adult stage, in situ reporter) PMID:20434990; (adult stage, in situ reporter) PMID:17382886
- Wnt5 (Wnt oncogene analog 5): (pupal stage P6, immunohistochemistry) PMID:17934456; (pharate adult stage P9, immunohistochemistry) PMID:17934456; 2 more
- VGlut (Vesicular glutamate transporter): (adult stage, in situ reporter) PMID:18302156
- hth (homothorax): (adult stage, immunohistochemistry) PMID:21801717; (pupal stage, immunohistochemistry) PMID:21801717
- RhoGAP18B (Rho GTPase activating protein at 18B): (adult stage, in situ reporter) PMID:17018286
- me31B (maternal expression at 31B): (adult stage, immunohistochemistry) PMID:21267420
- DIP-gamma (Dpr-interacting protein gamma): (adult stage, in situ reporter) PMID:26687361
- fru (fruitless): (adult stage, in situ reporter) PMID:15043809
- kra (krasavietz): (adult stage, in situ reporter) PMID:21414896

Further genes annotated to more specific terms (15):
- Ten-a (Tenascin accessory)
- Ten-m (Tenascin major)
- Lim1 (LIM homeobox 1)
- vvl (ventral veins lacking)
- zfh2 (Zn finger homeodomain 2)
- Ntan1 (N-terminal amidohydrolase 1)
- tup (tailup)
- Tmc (Transmembrane channel-like)
- ptc (patched)
- Mmp2 (Matrix metalloproteinase 2)
- Tdc2 (Tyrosine decarboxylase 2)
- Eaat2 (Excitatory amino acid transporter 2)
- ct (cut)
- Trpgamma (Transient receptor potential cation channel gamma)
- Chi (Chip)

Identifier: FBbt:00067123
Synonyms: adult ALPN; AL_PN
Parent terms: is a antennal lobe projection neuron; is a adult interneuron; part of adult brain
Child terms with annotated genes: adult antennal lobe projection neuron vPN (6); adult antennal lobe projection neuron lPN (8); adult uniglomerular antennal lobe projection neuron (11); adult multiglomerular antennal lobe projection neuron (6); persistent antennal lobe projection neuron (5); adult antennal lobe projection neuron of SEZ (1); adult antennal lobe projection neuron to lateral horn (13); medial antennal lobe tract projection neuron (11); lateral antennal lobe tract projection neuron (1); transverse antennal lobe tract projection neuron (1)
